Organism: Homo sapiens
Source: miEAA, GO Annotations indirect mature

microRNAs (199):
hsa-let-7e-5p, hsa-miR-1-3p, hsa-miR-1183, hsa-miR-1227-3p, hsa-miR-1237-5p, hsa-miR-1247-3p, hsa-miR-1273h-5p, hsa-miR-1297, hsa-miR-1304-3p, hsa-miR-1304-5p, hsa-miR-1306-5p, hsa-miR-1307-3p, hsa-miR-130b-5p, hsa-miR-1343-3p, hsa-miR-136-5p, hsa-miR-143-5p, hsa-miR-146a-5p, hsa-miR-146b-5p, hsa-miR-1827, hsa-miR-1910-3p, hsa-miR-199a-5p, hsa-miR-199b-5p, hsa-miR-203b-3p, hsa-miR-21-5p, hsa-miR-219a-2-3p,
hsa-miR-219b-3p, hsa-miR-223-5p, hsa-miR-23a-5p, hsa-miR-23b-5p, hsa-miR-2467-3p, hsa-miR-25-5p, hsa-miR-26a-5p, hsa-miR-26b-5p, hsa-miR-296-5p, hsa-miR-297, hsa-miR-302f, hsa-miR-30a-3p, hsa-miR-30b-3p, hsa-miR-30c-1-3p, hsa-miR-30c-2-3p, hsa-miR-30d-3p, hsa-miR-30e-3p, hsa-miR-3116, hsa-miR-3160-3p, hsa-miR-3180, hsa-miR-3180-3p, hsa-miR-3196, hsa-miR-329-5p, hsa-miR-335-3p, hsa-miR-335-5p,
hsa-miR-3612, hsa-miR-3622a-3p, hsa-miR-3622b-3p, hsa-miR-3664-3p, hsa-miR-3672, hsa-miR-3689a-3p, hsa-miR-3689b-3p, hsa-miR-3689c, hsa-miR-3690, hsa-miR-370-5p, hsa-miR-377-5p, hsa-miR-378a-3p, hsa-miR-3924, hsa-miR-3929, hsa-miR-3974, hsa-miR-424-3p, hsa-miR-4251, hsa-miR-4252, hsa-miR-4257, hsa-miR-4267, hsa-miR-4284, hsa-miR-4293, hsa-miR-4302, hsa-miR-4433a-3p, hsa-miR-4465,
hsa-miR-4478, hsa-miR-4487, hsa-miR-4488, hsa-miR-452-5p, hsa-miR-455-3p, hsa-miR-4633-5p, hsa-miR-4635, hsa-miR-4638-3p, hsa-miR-4638-5p, hsa-miR-4639-3p, hsa-miR-4649-3p, hsa-miR-4661-3p, hsa-miR-4676-3p, hsa-miR-4676-5p, hsa-miR-4693-5p, hsa-miR-4695-3p, hsa-miR-4695-5p, hsa-miR-4697-5p, hsa-miR-4722-5p, hsa-miR-4738-3p, hsa-miR-4743-5p, hsa-miR-4753-3p, hsa-miR-4768-3p, hsa-miR-4768-5p, hsa-miR-4772-3p,
hsa-miR-4775, hsa-miR-4781-3p, hsa-miR-4793-3p, hsa-miR-485-5p, hsa-miR-490-3p, hsa-miR-5001-3p, hsa-miR-5008-5p, hsa-miR-508-5p, hsa-miR-510-5p, hsa-miR-512-5p, hsa-miR-515-5p, hsa-miR-5186, hsa-miR-519e-5p, hsa-miR-541-3p, hsa-miR-548ad-3p, hsa-miR-548g-3p, hsa-miR-550b-2-5p, hsa-miR-550b-3p, hsa-miR-558, hsa-miR-5585-3p, hsa-miR-564, hsa-miR-567, hsa-miR-5690, hsa-miR-5693, hsa-miR-5698,
hsa-miR-575, hsa-miR-589-5p, hsa-miR-590-3p, hsa-miR-6086, hsa-miR-6089, hsa-miR-615-3p, hsa-miR-637, hsa-miR-6499-3p, hsa-miR-650, hsa-miR-6505-3p, hsa-miR-6511a-5p, hsa-miR-6512-3p, hsa-miR-6513-3p, hsa-miR-6515-3p, hsa-miR-6516-5p, hsa-miR-653-5p, hsa-miR-654-5p, hsa-miR-658, hsa-miR-660-3p, hsa-miR-665, hsa-miR-6720-5p, hsa-miR-6724-5p, hsa-miR-6736-3p, hsa-miR-6741-3p, hsa-miR-6761-5p,
hsa-miR-6765-3p, hsa-miR-6765-5p, hsa-miR-6769a-5p, hsa-miR-6769b-5p, hsa-miR-6773-5p, hsa-miR-6777-3p, hsa-miR-6779-5p, hsa-miR-6780a-5p, hsa-miR-6783-3p, hsa-miR-6787-3p, hsa-miR-6788-5p, hsa-miR-6791-3p, hsa-miR-6794-3p, hsa-miR-6804-3p, hsa-miR-6807-5p, hsa-miR-6808-5p, hsa-miR-6809-3p, hsa-miR-6816-5p, hsa-miR-6817-3p, hsa-miR-6829-3p, hsa-miR-6833-3p, hsa-miR-6836-3p, hsa-miR-6840-3p, hsa-miR-6846-5p, hsa-miR-6848-5p,
hsa-miR-6849-3p, hsa-miR-6852-5p, hsa-miR-6864-3p, hsa-miR-6873-3p, hsa-miR-6884-5p, hsa-miR-6890-3p, hsa-miR-6893-5p, hsa-miR-7110-3p, hsa-miR-7153-5p, hsa-miR-7158-3p, hsa-miR-7160-5p, hsa-miR-7703, hsa-miR-7851-3p, hsa-miR-7977, hsa-miR-8062, hsa-miR-8065, hsa-miR-873-3p, hsa-miR-874-5p, hsa-miR-887-5p, hsa-miR-891a-3p, hsa-miR-892c-3p, hsa-miR-92a-2-5p, hsa-miR-939-3p, hsa-miR-940

microRNA set: 'de novo' post-translational protein folding (GO:0051084)
